GO term: transcription factor TFIIA complex
Species: Mus musculus
Database: Gene Ontology annotations
Description: A component of the transcription machinery of RNA Polymerase II. In humans, TFIIA is a heterotrimer composed of an alpha (P35), beta (P19) and gamma subunits (P12).
Identifier: GO:0005672
Parent terms: is a RNA polymerase II transcription regulator complex; part of RNA polymerase II, holoenzyme
Aspect: cellular component
Evidence codes: IBA biological aspect of ancestor; IDA direct assay; IEA electronic annotation; ISO sequence orthology

Genes annotated directly (5):
- Gtf2a1 (general transcription factor II A, 1): part of, IDA PMID:15927180; IEA; IBA; ISO
- Gtf2a1l (general transcription factor IIA, 1-like): part of, IDA PMID:15927180; IEA; IBA
- Gtf2a2 (general transcription factor II A, 2): part of, IEA; IBA; ISO
- Tbp (TATA box binding protein): part of, IEA; ISO
- Tbpl1 (TATA box binding protein-like 1): part of, IDA (part of testis) PMID:15927180
